Organism: Homo sapiens
Source: Harmonizome dataset Reactome Pathways 2014
Set type: pathway

Genes (33):
AKT1, AKT2, APC, ASH2L, BCL9, BCL9L, BTRC, CBY1, CHD8, CTBP1, CTNNB1, CTNNBIP1, HDAC1, KMT2D, LEF1, MEN1, PYGO1, PYGO2, RBBP5, RPS27A, TCF7, TCF7L1, TCF7L2, TLE1, TLE2,
TLE3, TLE4, UBA52, UBB, UBC, XIAP, XPO1, YWHAZ

Set: deactivation of the beta-catenin transactivating complex
Link: http://www.reactome.org/PathwayBrowser/#/R-HSA-3769402
